Set: GOBP_RESPONSE_TO_ENDOPLASMIC_RETICULUM_STRESS
Species: Homo sapiens
Database: MSigDB 2026.2.Hs, GO biological process
Description: response to endoplasmic reticulum stress
Exact source: GO:0034976

Members (272):
CASP4, AGR2, MAN1C1, BFAR, TMEM258, DDX3X, ERO1A, SESN2, ALOX15, UBQLN2, MAP3K20, EDEM2, STT3B, NIBAN1, CALR, JKAMP, PPP1R15B, CREBRF, TSLIG1, UBE2G2, TMBIM4, SCAMP5, DNAJB12, TMUB1, OS9,
CDK5RAP3, TMTC4, PARP16, DERL3, TTC23L, MARCKS, PIK3R1, RNF7, ECPAS, ATP2A3, SERP2, ATF6, DDIT3, HYOU1, RNF183, AATF, TMBIM6, RNF185, SYVN1, CTH, FCGR2B, BBC3, TMEM129, BCAP29, PPP1R15A,
UFL1, STUB1, UBE4A, ERP29, PARK7, USP25, ATF6B, TMEM67, PRNP, FICD, PARP6, AFG2B, RNF139, ATP2A2, SEC16A, SEC61B, LPCAT3, CREB3L1, APAF1, ITPR1, ERP44, SELENOK, SEL1L2, CLGN, UFM1,
TARDBP, RASGRF1, GORASP2, HERPUD2, FAF1, P4HB, WFS1, DNAJB2, ATXN3, XBP1, MBTPS2, PDIA6, SHISA5, SIRT1, SELENOS, AFF4, USP13, BCL2L1, TMEM33, ERMP1, ATAD3A, DERL2, NRBF2, SERP1, RHBDD1,
EIF2B5, AIFM1, FAF2, NCK2, IKBKG, FBXO44, RNF175, ASPSCR1, DAB2IP, EDEM3, PMAIP1, COPS5, VAPB, RCN3, DNAJC3, SVIP, VCP, TRAF2, DNAJC10, SIK2, AQP11, OPA1, ABL1, TXNDC12, MIR200C,
NR1H3, DERL1, CXCL8, UBE2J2, NCCRP1, CREB3, CEBPB, UBXN8, CREBZF, SGTA, UBXN6, NR1H2, GSK3B, EEF2, UBE4B, UBA5, TMEM238L, PIAS2, BCL2L11, HSP90B1, HM13, UBQLN1, ERO1B, SEL1L, NUPR1,
THBS4, RNF5, FAM8A1, ATF4, PSMC6, UFC1, PTPN1, BCL2, EDEM1, CALR3, QRICH1, PIK3R2, PRKN, USP14, TRIM25, RNF186, ANKS4B, RASGRF2, CCDC47, DNAJB9, ERLIN1, EIF2S1, MAP3K5, UBXN1, UFD1,
RNF145, AMFR, RNF121, MANF, APP, ATG10, MAN1A1, ASB11, THBS1, PDIA2, UBE2J1, FBXO27, FBXO6, MAN1B1, MARCHF6, ANKZF1, SGF29, NPLOC4, DDRGK1, AKT3, FBXO17, CLU, NOD1, BAK1, ERN1,
TP53, CFTR, SIGMAR1, TMUB2, CHAC1, TMEM117, MAN1A2, CREB3L3, HSPA5, ATF3, UBAC2, PDIA4, EIF2AK3, NCK1, UBXN4, VCPKMT, ERLIN2, BRSK2, CREB3L2, CAV1, MIR199A1, JUN, TRIM13, BOK, PARP8,
GET4, ATXN3L, TMEM259, TOR1A, EIF4G1, HSPA1A, FOXRED2, PDIA3, RHBDD2, UBXN2A, YOD1, TRIB3, TMTC3, BCAP31, ALOX5, USP19, MBTPS1, CANX, TMX1, FIS1, AKT2, RTCB, ERLEC1, ABCA7, ERP27,
PIGBOS1, ATP2A1, UBXN10, LRRK2, RPAP2, RNFT1, BAX, ERN2, RACK1, TNFRSF10B, NFE2L2, AKT1, AUP1, RNF103, FBXO2, TMCO1, BAG6, HERPUD1, TBL2, BHLHA15, MAGEA3, RNFT2
